Organism: Xenopus tropicalis
Source: Gene Ontology annotations
Aspect: molecular function
Evidence codes: IBA biological aspect of ancestor; IEA electronic annotation

Genes annotated directly (4):
- nacad (NAC alpha domain containing): enables, IEA
- ptges2: enables, IEA; IBA
- ptges: enables, IEA; IBA
- ptges3: enables, IEA; IBA

GO term: prostaglandin-E synthase activity
Catalysis of the reaction: prostaglandin H(2) = prostaglandin E(2).
Identifier: GO:0050220
Parent terms: is a intramolecular oxidoreductase activity
